# cell communication by chemical coupling (GO:0010643)

Organism: Mus musculus
Source: miEAA, GO Annotations indirect mature

microRNAs (21):
mmu-miR-144-3p mmu-miR-16-1-3p mmu-miR-181a-5p mmu-miR-19b-3p mmu-miR-1a-3p mmu-miR-206-3p mmu-miR-222-3p mmu-miR-223-3p mmu-miR-324-3p mmu-miR-34b-5p mmu-miR-362-5p mmu-miR-425-5p mmu-miR-466f-3p mmu-miR-466q mmu-miR-467f mmu-miR-503-3p mmu-miR-669c-3p mmu-miR-672-3p mmu-miR-7212-3p mmu-miR-7b-5p mmu-miR-8118
